# salt aversion

Organism: Drosophila melanogaster
Source: Gene Ontology annotations
Aspect: biological process
Evidence codes: IMP mutant phenotype

The specific avoidance actions or reactions of an organism in response to the perception of salt.

Genes annotated directly (3):
- ppk19 (pickpocket 19): involved in, IMP PMID:12848938
- ppk11 (pickpocket 11): involved in, IMP PMID:12848938
- dpr1 (defective proboscis extension response 1): involved in, IMP PMID:11978823

Shown not to apply (1):
- Ir76b (Ionotropic receptor 76b): involved in, IMP PMID:23766326

Identifier: GO:0035199
Parent terms: is a feeding behavior; part of response to chemical
